calcium ion transmembrane transport via high voltage-gated calcium channel
Bos taurus, Gene Ontology annotations

A process in which a calcium ion is transported from one side of a membrane to the other by means of a high voltage-gated calcium channel.

Identifier: GO:0061577
Parent terms: is a calcium ion transmembrane transport
Aspect: biological process
Evidence codes: ISS sequence or structural similarity

Genes annotated directly (1):
- CACNB3 (calcium voltage-gated channel auxiliary subunit beta 3): involved in, ISS
